Organism: Homo sapiens
Source: ChEA3 tissue library, cervix
Content: genes co-expressed with the factor in samples of this tissue

Co-expressed genes (300):
RP11-85G20.1, FRG2, RP11-83J16.1, AC006335.11, RP11-591L14.1, RPL9P28, SPINK2, RP3-417G15.1, RPL4P3, RP11-1217F2.1, RP11-690D19.1, RPL21P66, UBA52P7, RP3-507I15.1, HLA-DRB5, PRDX3P1, COX20P1, TREM2, RP11-78H18.2, RPL21P103, FCGR1CP, RP11-824M15.3, AP002381.2, RPL7AP10, RPL35P3,
MTND6P4, RP1-34B20.4, RP5-988G15.1, CYTL1, HLA-DQB1, AC068657.2, CASP1P2, AP000568.2, RBP7, VENTXP4, RPL26P35, RP11-465N4.2, RP11-567M21.3, RPL26P37, C19orf38, POLE4, RP11-685B14.1, NDUFB4P11, LRRK2, RASSF4, RPLP0P6, HMGB2P1, RPL21P133, NRBF2P1, CTD-2370N5.3,
RP11-310A13.2, RPS3AP4, RP11-478H16.1, RP11-235D19.2, TERF1P1, RPL21P12, TERF1P4, TERF1P3, RPS23P3, RP11-112N19.1, RP11-288G3.3, AP000641.1, RP11-696L21.2, CTD-2651B20.2, RP11-478B9.2, YWHAZP2, RPL35AP19, RP11-297B17.2, RP1-228H13.2, ZNF723, RP11-701I24.1, RPS17P13, CHORDC2P, HMGB1P29, RP11-781E19.1,
AC093166.1, UBE3AP2, ARPC3P2, TRAV27, RPS3AP35, FAM120A2P, RP11-51L5.2, AP000343.1, RP1-313L4.4, RP11-32B5.1, UBA52P3, RP11-7G12.1, RP11-757G14.3, AC013429.4, HNRNPCP8, RP11-366M4.1, ASB15, RP11-147K6.1, RPL35AP26, RP11-395C3.1, RPL21P17, RPL17P25, RPL7P12, ZNF534, ZNF728,
RP11-543B16.1, RP13-383K5.4, ZNF613, RP11-1109M24.13, RP11-69M1.3, RPL5P5, TRGV8, TLX1, SLC7A13, RP11-333A23.2, RPLP1P13, RP11-864J10.2, RP5-1107A17.2, RPL10L, RPS8P10, AC093107.7, MTCO1P40, AC010468.1, MTATP8P1, RP11-313P13.4, AC013474.4, RP11-864G5.1, NDUFB5P1, NPM1P21, RP11-983G14.3,
RPL8P2, RPL7AP58, RPL13P2, CENPCP1, NPM1P12, RPL7AP60, RP11-80I15.1, RPS15AP1, BTK, HSPD1P5, RHOXF2, RPL19P20, SLC35A1, TRIM63, RP11-311P8.2, RPL37P23, FRG2B, RNASE1, AC007365.4, TERF1, SWSAP1, APOB, GPR26, SCTR, NLRC4,
GABRA1, RP11-729L2.2, AP1B1P1, GP5, SLC67A1-AS, SNX29P1, PON1, TREX2, RP11-62E14.2, RPL17-C18orf32, RPL26P19, ADGRE1, ZNF486, HMGN2P6, KRABD1, THUMPD2, RP11-330L19.2, RP11-39C10.1, DEGS2, RP11-805L22.2, YWHAZP5, RPL34P6, RPL30P5, RP11-120J4.1, RP11-22C11.1,
GCSAML, RPS6P16, AC007969.5, CBLN2, RPL13AP3, MT1F, RPL12P16, HSPD1P1, AC010677.5, ZNF559-ZNF177, RP11-538P18.1, KRT18P59, HNRNPA1P35, WNK3, RP4-641G12.4, RP11-52B19.1, TIMM8B, ST3GAL5, AC074117.13, PPP1R7, AL356053.1, RP1-102E24.1, CTD-2510F5.6, RP11-151F5.2, ADAM3A,
TPM3P7, RP11-92K2.2, MERTK, RAB7B, OOEP, RP11-296A18.5, MFSD2B, TXNDC17, CSTB, AC009961.2, F2RL2, RPL7P33, RP11-504P24.5, RPS15AP25, FABP5P12, RP11-566F5.1, RP11-70F11.2, ARL6IP1P2, MTCO1P4, XXBAC-BPG637J10.3, RP11-182N22.7, ELAVL4, RP11-541M12.3, RP11-451M19.2, RPL5P33,
RP11-77P16.1, MTND1P5, RPL12P43, RP11-344H11.5, RP11-629B11.4, FTLP1, SHCBP1L, RP11-364P2.2, RP1-281H8.3, RP11-802O23.4, AC017078.1, CCL13, RPS15P5, RPL34P31, DAO, MYL6P1, RP11-356M20.2, VEZF1P1, RPS27P15, RP11-640N20.8, RP11-67P15.1, AIRE, NECAB2, MPO, RPL23P4,
RP11-115L11.1, RPL7P37, NME8, RPL23AP25, RPL23AP95, HNRNPA3P14, GOLGA6L22, RP11-294O2.1, CLDN16, RPL31P49, S1PR2, ENPP3, UGT2B11, DSC1, TAL2, CTC-329H14.1, RP4-796I17.5, ANOS2P, RPL7AP11, AIPL1, RPL5P1, RP11-637O19.3, KCNK17, ZDHHC19, CHCHD2P6,
AC098824.6, HNRNPA1P13, MTCO3P21, RP11-402J6.3, RPL21P127, GZMB, AC133965.1, RPL23AP96, RP11-288E14.2, RP11-359H3.1, RP13-444K19.1, SRRM1P3, RNF175, PPIAL4F, C16orf86, RPL12P35, SEPTIN7P7, ANKRD66, MTCO1P24, HMGB3P4, SSX1, RPL34P21, APH1B, MTCO1P25, REC114

Transcription factor: TBX4 (T-box transcription factor 4)
